# hectd3

Organism: Homo sapiens
Source: Harmonizome dataset GeneRIF Biological Term Annotations
Set type: biological term
Association: gene-biological term associations from literature-supported statements describing functions of genes
Measurement: association by literature curation

HECT domain containing E3 ubiquitin protein ligase 3. The protein encoded by this gene transfers ubiquitin from an E2 ubiquitin-conjugating enzyme to targeted substrates, leading to the degradation of those substrates. The encoded protein has been shown to transfer ubiquitin to TRIOBP to facilitate cell cycle progression, and to STX8. [provided by RefSeq, Dec 2012] (NCBI Entrez Gene Database, 79654)

Genes (3):
- HECTD3 (HECT domain E3 ubiquitin protein ligase 3)
- MALT1 (MALT1 paracaspase)
- TRIOBP (TRIO and F-actin binding protein)
